Organism: Rattus norvegicus
Source: Gene Ontology annotations
Aspect: biological process
Evidence codes: IBA biological aspect of ancestor; IDA direct assay; IEA electronic annotation; IEP expression pattern; ISO sequence orthology; ISS sequence or structural similarity

Genes annotated directly (5):
- Hspa8 (heat shock protein family A (Hsp70) member 8): involved in, IEP PMID:11933046
- App (amyloid beta precursor protein): acts upstream of or within, ISO | involved in, ISS
- Bsn (bassoon (presynaptic cytomatrix protein)): involved in, IDA (occurs in hippocampal neuron) PMID:19380881
- Kif3b (kinesin family member 3B): involved in, IEA
- Spg11 (SPG11 vesicle trafficking associated, spatacsin): acts upstream of or within, ISO | involved in, IBA; IEA; ISO

Genes annotated directly: acts upstream of or within, ISO (6):
Nefm, Mapt, Klc3, Htt, Klc1, Klc2

Further genes annotated to more specific terms (88):
AABR07046707.1, Actr10, Agbl4, Agtpbp1, Ank3, Ap3b1, Ap3b2, Ap3d1, Ap3m1, Ap3m2, Ap3s1, Ap3s2, Arl8a, Arl8b, Armc10, Armcx1, Armcx2, Armcx3, Armcx6, Atg16l1, Atg5, Bloc1s1, Bloc1s2, Bloc1s3, Bloc1s4,
Bloc1s5, Bloc1s6, Caly, Cttn, Dlg2, Dst, Dtnbp1, Dync1h1, Dynlrb1, ENSRNOG00000062839, Flot2, Hap1, Hdac6, Hif1a, Hnrnpu, Hsbp1, Hspb1, Kif17, Kif1a, Kif1b, Kif1c, Kif21a, Kif21b, Kif2a, Kif3a,
Kif5a, Kif5b, Kif5c, Kifap3, Kifc2, Madd, Map1a, Map6, Mapk8ip3, Mecp2, Mgarp, Myo5a, Ndel1, Nefh, Nefl, Neto1, Pafah1b1, Pura, Rab17, Rab21, Rab27b, Rabgef1, Septin9, Sfpq, Snapin,
Sod1, Spast, Spg7, Stau1, Stau2, Sybu, Terf2, Tmem108, Trak1, Trak2, Trim46, Uchl1, Wasf1

GO term: axo-dendritic transport
The directed movement of organelles or molecules along microtubules in neuron projections.
Identifier: GO:0008088
Parent terms: is a transport along microtubule
Child terms with annotated genes: axonal transport (71); dendritic transport (23); axo-dendritic protein transport (14); slow axonal transport (1)
